neutrophil homeostasis
Danio rerio, FishEnrichr library Phenotype GeneRIF Predicted zscore

Set type: genes predicted for the term from their co-expression with genes already linked to it

Genes (66):
- slc7a7 (solute carrier family 7 member 7)
- kcnip3b (potassium voltage-gated channel interacting protein 3b)
- hcrt (hypocretin neuropeptide precursor)
- gpr132b (G protein-coupled receptor 132b)
- npas4a (neuronal PAS domain protein 4a)
- atp6ap2 (ATPase H+ transporting accessory protein 2)
- pth4 (parathyroid hormone 4)
- lyn (LYN proto-oncogene, Src family tyrosine kinase)
- cnr2 (cannabinoid receptor 2)
- aicda (activation induced cytidine deaminase)
- cebpa (CCAAT enhancer binding protein alpha)
- dnaaf11 (dynein axonemal assembly factor 11)
- tspan36 (tetraspanin 36)
- pmaip1 (phorbol-12-myristate-13-acetate-induced protein 1)
- tnni1a (troponin I type 1a (skeletal, slow))
- ptmaa (prothymosin alpha a)
- fosl2 (FOS like 2, AP-1 transcription factor subunit)
- cxcr4b (C-X-C motif chemokine receptor 4b)
- wasb (WASP actin nucleation promoting factor b)
- cxcl11.8 (C-X-C motif chemokine ligand 11, tandem duplicate 8)
- ifng1r (interferon gamma related)
- p2rx3a (purinergic receptor P2X, ligand-gated ion channel, 3a)
- mul2 (mitochondrial E3 ubiquitin protein ligase 2)
- cyp19a1a (cytochrome P450 family 19 subfamily A member 1a)
- il6 (interleukin 6 (interferon, beta 2))
- spi1b (Spi-1 proto-oncogene b)
- neurog3 (neurogenin 3)
- mpx (myeloid-specific peroxidase)
- avpr1ab (arginine vasopressin receptor 1Ab)
- cebp1 (CCAAT/enhancer binding protein (C/EBP) 1)
- nr5a1a (nuclear receptor subfamily 5, group A, member 1a)
- scinlb (scinderin like b)
- cxcr2 (C-X-C motif chemokine receptor 2)
- cxcl8b.1 (C-X-C motif chemokine ligand 8b, tandem duplicate 1)
- gadd45aa (growth arrest and DNA damage inducible alpha a)
- gdnfa (glial cell derived neurotrophic factor a)
- pth1b (parathyroid hormone 1b)
- elovl4a (ELOVL fatty acid elongase 4a)
- m17 (IL-6 subfamily cytokine M17)
- cap1 (cyclase associated actin cytoskeleton regulatory protein 1)
- calcr (calcitonin receptor)
- fgf1a (fibroblast growth factor 1a)
- csf3a (colony stimulating factor 3 (granulocyte) a)
- gcgrb (glucagon receptor b)
- myd88 (MYD88 innate immune signal transduction adaptor)
- ponzr1 (plac8 onzin related protein 1)
- rgs2 (regulator of G protein signaling 2)
- mmp25b (matrix metallopeptidase 25b)
- fgf23 (fibroblast growth factor 23)
- gpr84 (G protein-coupled receptor 84)
- tfpi2 (tissue factor pathway inhibitor 2)
- fosab (Fos proto-oncogene, AP-1 transcription factor subunit b)
- mab21l2 (mab-21-like 2)
- trpv1 (transient receptor potential cation channel, subfamily V, member 1)
- havcr1 (hepatitis A virus cellular receptor 1)
- wnt2ba (wingless-type MMTV integration site family, member 2Ba)
- tnfrsf1a (tumor necrosis factor receptor superfamily, member 1a)
- fgf5 (fibroblast growth factor 5)
- ghsra (growth hormone secretagogue receptor a)
- cxcl11.1 (C-X-C motif chemokine ligand 11, tandem duplicate 1)
- il1b (interleukin 1, beta)
- tfec (transcription factor EC)
- npsn (nephrosin)
- egfra (epidermal growth factor receptor a (erythroblastic leukemia viral (v-erb-b) oncogene homolog, avian))
- tnfb (tumor necrosis factor b (TNF superfamily, member 2))
- cxcl8a (C-X-C motif chemokine ligand 8a)
